Organism: Mus musculus
Source: RegNetwork

Targets (8):
Ascl1, Epc1, Myod1, Nanog, Plcg2, Rpgrip1l, Tal1, Tcf3

Regulator: Trim27 (tripartite motif-containing 27)
